Organism: Danio rerio
Source: Gene Ontology annotations
Aspect: molecular function
Evidence codes: IEA electronic annotation

Genes annotated directly (2):
- ocrl (OCRL inositol polyphosphate-5-phosphatase): enables, IEA
- inpp5b (inositol polyphosphate-5-phosphatase B): enables, IEA

Further genes annotated to more specific terms (16):
- inppl1b (inositol polyphosphate phosphatase-like 1b)
- inpp5ka (inositol polyphosphate-5-phosphatase Ka)
- inpp1 (inositol polyphosphate-1-phosphatase)
- bpnt1 (bisphosphate nucleotidase 1)
- inpp5l (inositol polyphosphate-5-phosphatase L)
- ptenb (phosphatase and tensin homolog B)
- inpp5a (inositol polyphosphate-5-phosphatase A)
- ptena (phosphatase and tensin homolog A)
- inpp5e (inositol polyphosphate-5-phosphatase E)
- inppl1a
- inpp5ja (inositol polyphosphate-5-phosphatase Ja)
- inpp5jb (inositol polyphosphate-5-phosphatase Jb)
- inpp5kb (inositol polyphosphate-5-phosphatase Kb)
- inpp5f (inositol polyphosphate-5-phosphatase F)
- bpnt2 (3'(2'), 5'-bisphosphate nucleotidase 2)
- synj1 (synaptojanin 1)

GO term: inositol phosphate phosphatase activity
Catalysis of the reaction: inositol phosphate(n) + H2O = inositol phosphate(n-1) + phosphate. This reaction is the removal of a phosphate group from an inositol phosphate.
Identifier: GO:0052745
Parent terms: is a phosphatase activity
Child terms with annotated genes: inositol bisphosphate phosphatase activity (4); inositol trisphosphate phosphatase activity (12); inositol tetrakisphosphate phosphatase activity (2); inositol monophosphate phosphatase activity (2)
